# cortical cytoskeleton

Organism: Homo sapiens
Source: Harmonizome dataset GO Cellular Component Annotations 2025
Set type: cellular component
Association: gene-cellular component associations from curated gene annotations
Measurement: association by literature curation

The portion of the cytoskeleton that lies just beneath the plasma membrane. (Gene Ontology, GO_0030863)

Genes (64):
CAPZA2 RDX FZR1 CLASP1 GYPC MAPRE1 TRPV4 SPTBN4 CAPZA3 SPTB TRPC4 SHROOM4 SPTBN5 EZR FLOT1 MYADM MYO1A GMFB CLDN5 ACTN1 LLGL1 LASP1 SPTA1 DBN1 EEF1A1
CAPN2 EPB41 CTTN SLC4A1 SHROOM3 LLGL2 WDR1 NSMF DLC1 GSN GMFG MLPH RAPGEF3 CORO1A SHROOM1 CDH2 SHROOM2 FLOT2 ACTN4 PCLO COTL1 SPTBN2 SPTBN1 AKAP13 HIP1R
HIP1 ACTN3 ACTN2 CAPZA1 SLC2A1 SPTAN1 LANCL2 MYZAP BSN MYRIP MISP SELE GYS2 PLEKHH2

Link: http://amigo.geneontology.org/amigo/term/GO:0030863
